Disease: Bisphosphonate-Associated Osteonecrosis of the Jaw
Species: Homo sapiens
Database: Rat Genome Database disease ontology annotations
Description: Necrotic jaws or other maxillofacial skeleton necrosis associated with bisphosphonate use (see BISPHOSPHONATES). Injury, dental procedures, and trauma can trigger the necrotic process.
Identifier: DOID:9002130
Synonyms: Bisphosphonate Associated Osteonecrosis; Bisphosphonate Associated Osteonecrosis of the Jaws; Bisphosphonate Induced Osteonecrosis of the Jaw; Bisphosphonate Induced Osteonecrosis of the Jaws; Bisphosphonate Osteonecrosis; Bisphosphonate Related Osteonecrosis of the Jaw
Parent terms: is a osteonecrosis; is a Jaw Diseases
Evidence codes: IAGP association of genotype and phenotype

Genes annotated directly (1):
- COL1A1 (collagen type I alpha 1 chain): treatment, IAGP PMID:21396799
